Compounds and their targets, Probes & Drugs
Organism: Homo sapiens
Each line gives the genes, then the name.

TSHR (biochemical pActivity 5.0); FTL (biochemical pActivity 5.05); RORC (biochemical pActivity 4.55) -> PD230029
TSHR (biochemical pActivity 5.0); LMNA (biochemical pActivity 5.6); RORC (biochemical pActivity 7.35) -> PD227149
TSHR (biochemical pActivity 5.0); M18AAP (biochemical pActivity 5.79) -> PD232487
TSHR (biochemical pActivity 5.0); MAPK1 (biochemical pActivity 4.4); AMPC (biochemical pActivity 6.2) -> WAY-311920
TSHR (biochemical pActivity 5.0); MAPK1 (biochemical pActivity 5.5) -> Digenos
TSHR (biochemical pActivity 5.0); RORC (biochemical pActivity 5.0) -> WAY-607145
TSHR (biochemical pActivity 5.0); TGR (biochemical pActivity 4.25); ALOX15 (biochemical pActivity 4.4) -> QUESTIOMYCIN B
TSHR (biochemical pActivity 5.1) -> (R)-Mephenytoin
TSHR (biochemical pActivity 5.1) -> BUTANOL
TSHR (biochemical pActivity 5.1) -> WAY-626869
TSHR (biochemical pActivity 5.1) -> WAY-329011
TSHR (biochemical pActivity 5.1) -> PD232110
TSHR (biochemical pActivity 5.1) -> PD246063
TSHR (biochemical pActivity 5.1); LEF (biochemical pActivity 6.8) -> PD119666
TSHR (biochemical pActivity 5.15; cellular pActivity 5.19); LHCGR (biochemical pActivity 6.56; cellular pActivity 6.52) -> Org41841
TSHR (biochemical pActivity 5.1; cellular pActivity 7.22) -> ML109
TSHR (biochemical pActivity 5.2) -> PD055436
TSHR (biochemical pActivity 5.2) -> MC 259835
TSHR (biochemical pActivity 5.2) -> WAY-321335
TSHR (biochemical pActivity 5.2) -> WAY-614544
TSHR (biochemical pActivity 5.2) -> WAY-646044
TSHR (biochemical pActivity 5.2) -> WAY-616942
TSHR (biochemical pActivity 5.2) -> WAY-119884
TSHR (biochemical pActivity 5.2) -> WAY-298091
TSHR (biochemical pActivity 5.2) -> WAY-326760
TSHR (biochemical pActivity 5.2) -> Dithiodipropionic acid
TSHR (biochemical pActivity 5.2) -> PD233805
TSHR (biochemical pActivity 5.2) -> DYRENE
TSHR (biochemical pActivity 5.2); ALB (binding agent) -> IODIPAMIDE
TSHR (biochemical pActivity 5.2); ALDH1A1 (biochemical pActivity 4.45) -> PD218911
TSHR (biochemical pActivity 5.2); ALDH1A1 (biochemical pActivity 4.7); HPGD (biochemical pActivity 4.55) -> WAY-625396
TSHR (biochemical pActivity 5.2); AMPC (biochemical pActivity 5.1) -> WAY-299703
TSHR (biochemical pActivity 5.2); AMPC (biochemical pActivity 6.2) -> PD226286
TSHR (biochemical pActivity 5.2); FTL (biochemical pActivity 4.45); ALDH1A1 (biochemical pActivity 4.4) -> GI-566986
TSHR (biochemical pActivity 5.2); GAA (biochemical pActivity 4.5) -> WAY-331259
TSHR (biochemical pActivity 5.2); GALE (biochemical pActivity 5.34); CYP2C9 (biochemical pActivity 5.5) -> PD011664
TSHR (biochemical pActivity 5.2); HPGD (biochemical pActivity 5.5) -> PD228172
TSHR (biochemical pActivity 5.2); HTT (biochemical pActivity 4.95); IMPA1 (biochemical pActivity 7.5) -> PD232084
TSHR (biochemical pActivity 5.2); IMPA1 (biochemical pActivity 6.1) -> PD228634
TSHR (biochemical pActivity 5.2); IMPA1 (biochemical pActivity 7.5) -> PD229678
